# macrophage migration

Organism: Rattus norvegicus
Source: Gene Ontology annotations
Aspect: biological process
Evidence codes: IMP mutant phenotype; ISO sequence orthology; ISS sequence or structural similarity

The orderly movement of a macrophage from one site to another.

Genes annotated directly (5):
- Mcoln2 (mucolipin TRP cation channel 2): acts upstream of or within, ISO
- Ror2 (receptor tyrosine kinase-like orphan receptor 2): involved in, IMP PMID:25749876
- Trim55 (tripartite motif-containing 55): acts upstream of or within negative effect, ISO
- Ccdc92 (coiled-coil domain containing 92): acts upstream of or within, ISO
- Ccr2 (C-C motif chemokine receptor 2): involved in, ISS; ISO

Further genes annotated to more specific terms (19):
Ednrb, Enpp1, Mmp9, Tafa4, Ccl2, Prcd, Cx3cr1, Edn2, Cx3cl1, Nup85, Ccl3, Ninj1, Cxcl17, Cklf, Lgals3, Myo9b, Mmp2, Rpl13a, Coro1c

Identifier: GO:1905517
Parent terms: is a mononuclear cell migration; is a myeloid leukocyte migration
Child terms with annotated genes: macrophage chemotaxis (17); microglial cell migration (2)
